microRNA set: negative regulation of nervous system development (GO:0051961)
Species: Homo sapiens
Database: miEAA, GO Annotations indirect mature

microRNAs (10):
hsa-miR-204-5p, hsa-miR-211-5p, hsa-miR-30a-3p, hsa-miR-30d-3p, hsa-miR-30e-3p, hsa-miR-335-5p, hsa-miR-4755-5p, hsa-miR-5006-3p, hsa-miR-623, hsa-miR-6832-3p
